Phenotype: decreased replication fork arrest at tRNA locus
Species: Schizosaccharomyces pombe
Database: PomBase single-locus phenotype annotations
Description: A cellular process phenotype observed in the vegetative growth phase of the life cycle in which replication fork arrest at abnormal replication fork arrest at sites within the eukaryotic tRNA transcription unit occurs to a lower extent than normal.
Identifier: FYPO:0006604
Synonyms: decreased replication fork arrest at tRNA genes; decreased replication fork arrest at tRNA locus during vegetative growth; reduced replication fork arrest at tRNA locus
Parent terms: is a abnormal replication fork arrest

Genes whose perturbation gives this phenotype (1):
- mrc1 (claspin): mrc1delta (deletion, gel electrophoresis) PMID:26201080
